tRNA modification
Homo sapiens, Harmonizome dataset GO Biological Process Annotations 2025

The covalent alteration of one or more nucleotides within a tRNA molecule to produce a tRNA molecule with a sequence that differs from that coded genetically. (Gene Ontology, GO_0006400)

Link: http://amigo.geneontology.org/amigo/term/GO:0006400
Set type: biological process
Association: gene-biological process associations from curated gene annotations
Measurement: association by literature curation

Genes (72):
- AARS1 (alanyl-tRNA synthetase 1)
- ALKBH1 (alkB homolog 1, histone H2A dioxygenase)
- ALKBH8 (alkB homolog 8, tRNA methyltransferase)
- ANKRD16 (ankyrin repeat domain 16)
- BCDIN3D (BCDIN3 domain containing RNA methyltransferase)
- CDK5RAP1 (CDK5RAP1 mitochondrial tRNA methylthiotransferase)
- CDKAL1 (CDKAL1 threonylcarbamoyladenosine tRNA methylthiotransferase)
- CTU1 (cytosolic thiouridylase subunit 1)
- CTU2 (cytosolic thiouridylase subunit 2)
- DTWD1 (DTW motif tRNA-uridine aminocarboxypropyltransferase 1)
- DTWD2 (DTW motif tRNA-uridine aminocarboxypropyltransferase 2)
- DUS1L (dihydrouridine synthase 1 like)
- DUS2 (dihydrouridine synthase 2)
- DUS3L (dihydrouridine synthase 3 like)
- DUS4L (dihydrouridine synthase 4 like)
- ELP5 (elongator acetyltransferase complex subunit 5)
- FTSJ1 (FtsJ RNA 2'-O-methyltransferase 1)
- GON7 (GON7 subunit of KEOPS complex)
- GTPBP3 (GTP binding protein 3, mitochondrial)
- LCMT2 (leucine carboxyl methyltransferase 2)
- METTL1 (methyltransferase 1, tRNA methylguanosine)
- METTL2A (methyltransferase 2A, tRNA N3-cytidine)
- METTL2B (methyltransferase 2B, tRNA N3-cytidine)
- METTL6 (methyltransferase 6, tRNA N3-cytidine)
- METTL8 (methyltransferase 8, tRNA N3-cytidine)
- MOCS3 (molybdenum cofactor synthesis 3)
- MTO1 (mitochondrial tRNA translation optimization 1)
- NAT10 (N-acetyltransferase 10)
- NSUN2 (NOP2/Sun RNA methyltransferase 2)
- NSUN6 (NOP2/Sun RNA methyltransferase 6)
- OSGEP (O-sialoglycoprotein endopeptidase)
- OSGEPL1 (O-sialoglycoprotein endopeptidase like 1)
- PUS1 (pseudouridine synthase 1)
- PUS10 (pseudouridine synthase 10)
- PUS3 (pseudouridine synthase 3)
- PUS7 (pseudouridine synthase 7)
- PUSL1 (pseudouridine synthase like 1)
- QNG1 (Q-nucleotide N-glycosylase 1)
- QTGAL (queuosine-tRNA galactosyltransferase)
- QTMAN (queuosine-tRNA mannosyltransferase)
- QTRT1 (queuine tRNA-ribosyltransferase catalytic subunit 1)
- QTRT2 (queuine tRNA-ribosyltransferase accessory subunit 2)
- SARS1 (seryl-tRNA synthetase 1)
- SSB (small RNA binding exonuclease protection factor La)
- TARBP1 (tRNA guanosine 2 -O-methyltransferase TARBP1)
- THADA (THADA armadillo repeat containing)
- THG1L (tRNA-histidine guanylyltransferase 1 like)
- THUMPD1 (THUMP domain 1 NAT10 acetyltransferase adaptor)
- THUMPD2 (THUMP domain 2 tRNA and snRNA guanosine methyltransferase)
- THUMPD3 (THUMP domain 3 tRNA guanosine methyltransferase)
- TP53RK (TP53 regulating kinase)
- TRDMT1 (tRNA aspartic acid methyltransferase 1)
- TRIT1 (tRNA isopentenyltransferase 1)
- TRMO (tRNA methyltransferase O)
- TRMT10A (tRNA methyltransferase 10A)
- TRMT112 (tRNA methyltransferase activator subunit 11-2)
- TRMT13 (tRNA methyltransferase 13)
- TRMT44 (tRNA methyltransferase 44 homolog)
- TRMT61A (tRNA methyltransferase 61A)
- TRMT61B (tRNA methyltransferase 61B)
- TRMT9B (tRNA methyltransferase 9B (putative))
- TRMU (tRNA mitochondrial 2-thiouridylase)
- TRUB1 (TruB pseudouridine synthase family member 1)
- TYW1 (tRNA-yW synthesizing protein 1 homolog)
- TYW1B (tRNA-yW synthesizing protein 1 homolog B)
- TYW2 (tRNA wybutosine-synthesizing protein 2)
- TYW3 (tRNA-yW synthesizing protein 3 homolog)
- TYW5 (tRNA-yW synthesizing protein 5)
- URM1 (ubiquitin related modifier 1)
- WDR4 (WDR4 tRNA N7-guanosine methyltransferase non-catalytic subunit)
- WDR6 (WD repeat domain 6)
- YRDC (yrdC N6-threonylcarbamoyltransferase domain containing)
